Signature: Brain_Molenaar08_69genes
Species: Homo sapiens
Database: GeneSigDB
Description: Table 2a. Up-regulated genes after Cyclin D1 and CDK4 silencing
Tissue: Brain
Study organism: Human
Platform: affy_U133Plus2
Source paper: PMID 18413728, Table2a1

Genes (67):
- AP001496.1
- ARMCX1 (armadillo repeat containing X-linked 1)
- ATP6V0E1 (ATPase H+ transporting V0 subunit e1)
- BRWD1 (bromodomain and WD repeat domain containing 1)
- C12orf76 (chromosome 12 open reading frame 76)
- C7 (complement C7)
- CBFA2T2 (CBFA2/RUNX1 partner transcriptional co-repressor 2)
- CCDC32 (coiled-coil domain containing 32)
- CLPB (ClpB family mitochondrial disaggregase)
- CPEB1 (cytoplasmic polyadenylation element binding protein 1)
- CPNE3 (copine 3)
- CTC-205M6.2
- CTNNA2 (catenin alpha 2)
- EIF5A2 (eukaryotic translation initiation factor 5A2)
- ENPP2 (ectonucleotide pyrophosphatase/phosphodiesterase 2)
- FGF7 (fibroblast growth factor 7)
- FZD7 (frizzled class receptor 7)
- GALNT11 (polypeptide N-acetylgalactosaminyltransferase 11)
- H2AJ (H2A.J histone)
- H2BC21 (H2B clustered histone 21)
- H4C8 (H4 clustered histone 8)
- HYPK (huntingtin interacting protein K)
- KDM6B (lysine demethylase 6B)
- KLHDC1 (kelch domain containing 1)
- KLHL24 (kelch like family member 24)
- LCORL (ligand dependent nuclear receptor corepressor like)
- LIN7B (lin-7 cell polarity scaffold B)
- LINC00467 (long independently transcribed non-coding RNA 467)
- LNP1 (leukemia NUP98 fusion partner 1)
- LRRTM2 (leucine rich repeat transmembrane neuronal 2)
- MAGI2 (membrane associated guanylate kinase, WW and PDZ domain containing 2)
- MAML3 (mastermind like transcriptional coactivator 3)
- MBLAC2 (metallo-beta-lactamase domain containing 2)
- MC4R (melanocortin 4 receptor)
- MFSD6 (major facilitator superfamily domain containing 6)
- MYT1 (myelin transcription factor 1)
- NRSN1 (neurensin 1)
- NT5E (5'-nucleotidase ecto)
- PAH (phenylalanine hydroxylase)
- PBLD (phenazine biosynthesis like protein domain containing)
- PDCD4 (programmed cell death 4)
- PPCS (phosphopantothenoylcysteine synthetase)
- RBMS3 (RNA binding motif single stranded interacting protein 3)
- RGS2 (regulator of G protein signaling 2)
- RNF170 (ring finger protein 170)
- RUFY3 (RUN and FYVE domain containing 3)
- SATB1 (SATB homeobox 1)
- SCG5 (secretogranin V)
- SERINC3 (serine incorporator 3)
- SLC9B2 (solute carrier family 9 member B2)
- STARD4 (StAR related lipid transfer domain containing 4)
- STOM (stomatin)
- TBCK (TBC1 domain containing kinase)
- THNSL1 (threonine synthase like 1)
- TIGD1 (tigger transposable element derived 1)
- TM7SF2 (transmembrane 7 superfamily member 2)
- TMEM17 (transmembrane protein 17)
- TMEM204 (transmembrane protein 204)
- TMEM219 (transmembrane protein 219)
- TP53INP1 (tumor protein p53 inducible nuclear protein 1)
- TRAPPC2 (trafficking protein particle complex subunit 2)
- UTRN (utrophin)
- ZFP28 (ZFP28 zinc finger protein)
- ZNF423 (zinc finger protein 423)
- ZNF462 (zinc finger protein 462)
- ZNF610 (zinc finger protein 610)
- ZNF783 (zinc finger protein 783)
